Organism: Dictyostelium discoideum
Source: Gene Ontology annotations
Aspect: molecular function
Evidence codes: IBA biological aspect of ancestor

Genes annotated directly (1):
- imp4 (U3 small nucleolar ribonucleoprotein protein): enables, IBA

GO term: RNA folding chaperone
Binding to an RNA or an RNA-containing complex to assist the folding process.
Identifier: GO:0140691
Parent terms: is a molecular_function
